Organism: Aspergillus nidulans FGSC A4
Source: Gene Ontology annotations
Aspect: biological process
Evidence codes: IBA biological aspect of ancestor; IEA electronic annotation

Genes annotated directly (3):
- ANIA_03461 (putative mitochondrial tricarboxylate transporter (Ctp)): involved in, IBA
- ANIA_05298 (uncharacterized protein): involved in, IBA
- ANIA_08274 (putative mitochondrial DNA replication protein (Yhm2)): involved in, IBA; IEA

GO term: mitochondrial citrate transmembrane transport
The directed movement of citrate, 2-hydroxy-1,2,3-propanetricarboxylate, into or out of a mitochondrial matrix.
Identifier: GO:0006843
Parent terms: is a citrate transport; is a mitochondrial tricarboxylic acid transmembrane transport
